Organism: Homo sapiens
Source: Harmonizome dataset CTD Gene-Disease Associations
Set type: disease
Association: gene-disease associations by manual literature curation
Measurement: association by literature curation

Genes (9):
- ADAMTS13 (ADAM metallopeptidase with thrombospondin type 1 motif 13)
- VEGFA (vascular endothelial growth factor A)
- IL6 (interleukin 6)
- MPO (myeloperoxidase)
- IL4 (interleukin 4)
- IL5 (interleukin 5)
- ABCB1 (ATP binding cassette subfamily B member 1)
- CASP8 (caspase 8)
- TNF (tumor necrosis factor)

Gene list: Thrombotic Microangiopathies
Link: http://ctdbase.org/detail.go?type=disease&acc=MESH:D057049
